Gene list: ESPL1
Organism: Homo sapiens
Source: Harmonizome dataset MSigDB Cancer Gene Co-expression Modules
Set type: co-expressed gene
Association: gene-gene associations by co-expression of genes across collections of microarray samples
Measurement: gene expression by microarray or RNA-seq
extra spindle pole bodies homolog 1 (S. cerevisiae). Stable cohesion between sister chromatids before anaphase and their timely separation during anaphase are critical for chromosome inheritance. In vertebrates, sister chromatid cohesion is released in 2 steps via distinct mechanisms. The first step involves phosphorylation of STAG1 (MIM 604358) or STAG2 (MIM 300826) in the cohesin complex. The second step involves cleavage of the cohesin subunit SCC1 (RAD21; MIM 606462) by ESPL1, or separase, which initiates the final separation of sister chromatids (Sun et al., 2009 [PubMed 19345191]).[supplied by OMIM, Nov 2010] (NCBI Entrez Gene Database, 9700)
Link: http://www.broadinstitute.org/gsea/msigdb/cards/MORF_ESPL1

Genes (88):
- KIFC1 (kinesin family member C1)
- HCFC1 (host cell factor C1)
- BUB1B (BUB1 mitotic checkpoint serine/threonine kinase B)
- UBE2C (ubiquitin conjugating enzyme E2 C)
- RFC4 (replication factor C subunit 4)
- CYCS (cytochrome c, somatic)
- ASF1B (anti-silencing function 1B histone chaperone)
- MELK (maternal embryonic leucine zipper kinase)
- TFDP1 (transcription factor Dp-1)
- AURKB (aurora kinase B)
- CKS1B (CDC28 protein kinase regulatory subunit 1B)
- PPP1CC (protein phosphatase 1 catalytic subunit gamma)
- BIRC5 (baculoviral IAP repeat containing 5)
- DDX19B (DEAD-box helicase 19B)
- ATP5PO (ATP synthase peripheral stalk subunit OSCP)
- NUDT1 (nudix hydrolase 1)
- CDC20 (cell division cycle 20)
- PAICS (phosphoribosylaminoimidazole carboxylase and phosphoribosylaminoimidazolesuccinocarboxamide synthase)
- PSMB2 (proteasome 20S subunit beta 2)
- SPAG5 (sperm associated antigen 5)
- ATP5MC3 (ATP synthase membrane subunit c locus 3)
- TOP2A (DNA topoisomerase II alpha)
- DNMT1 (DNA methyltransferase 1)
- BUB3 (BUB3 mitotic checkpoint protein)
- ZWINT (ZW10 interacting kinetochore protein)
- CSNK2B (casein kinase 2 beta)
- FUS (FUS DNA/RNA binding protein)
- MCM2 (minichromosome maintenance complex component 2)
- FOXM1 (forkhead box M1)
- RRM2 (ribonucleotide reductase regulatory subunit M2)
- CCNA2 (cyclin A2)
- TRIM28 (tripartite motif containing 28)
- MKI67 (marker of proliferation Ki-67)
- ESPL1 (extra spindle pole bodies like 1, separase)
- CENPE (centromere protein E)
- GNB1 (G protein subunit beta 1)
- TPX2 (TPX2 microtubule nucleation factor)
- GOT2 (glutamic-oxaloacetic transaminase 2)
- MAD2L1 (mitotic arrest deficient 2 like 1)
- PPM1G (protein phosphatase, Mg2+/Mn2+ dependent 1G)
- KIF20A (kinesin family member 20A)
- DNAJC9 (DnaJ heat shock protein family (Hsp40) member C9)
- CDCA8 (cell division cycle associated 8)
- HAT1 (histone acetyltransferase 1)
- NSD2 (nuclear receptor binding SET domain protein 2)
- CHERP (calcium homeostasis endoplasmic reticulum protein)
- KHSRP (KH-type splicing regulatory protein)
- NUDC (nuclear distribution C, dynein complex regulator)
- RAD23A (RAD23 nucleotide excision repair protein A)
- CLPP (caseinolytic mitochondrial matrix peptidase proteolytic subunit)
- BAZ1B (bromodomain adjacent to zinc finger domain 1B)
- HNRNPA2B1 (heterogeneous nuclear ribonucleoprotein A2/B1)
- HNRNPAB (heterogeneous nuclear ribonucleoprotein A/B)
- YARS1 (tyrosyl-tRNA synthetase 1)
- PRPS2 (phosphoribosyl pyrophosphate synthetase 2)
- NCAPD2 (non-SMC condensin I complex subunit D2)
- RRM1 (ribonucleotide reductase catalytic subunit M1)
- LMNB2 (lamin B2)
- AFG3L2 (AFG3 like matrix AAA peptidase subunit 2)
- CENPA (centromere protein A)
- CS (citrate synthase)
- HNRNPD (heterogeneous nuclear ribonucleoprotein D)
- PLK1 (polo like kinase 1)
- CCNB2 (cyclin B2)
- SSRP1 (structure specific recognition protein 1)
- SSBP1 (single stranded DNA binding protein 1)
- KIF11 (kinesin family member 11)
- CCT5 (chaperonin containing TCP1 subunit 5)
- MCM4 (minichromosome maintenance complex component 4)
- MFAP1 (microfibril associated protein 1)
- POLA2 (DNA polymerase alpha 2, accessory subunit)
- TARDBP (TAR DNA binding protein)
- BUB1 (BUB1 mitotic checkpoint serine/threonine kinase)
- GLO1 (glyoxalase I)
- VDAC1 (voltage dependent anion channel 1)
- SMC2 (structural maintenance of chromosomes 2)
- SNRPA (small nuclear ribonucleoprotein polypeptide A)
- H2AZ1 (H2A.Z variant histone 1)
- PCNA (proliferating cell nuclear antigen)
- MCM6 (minichromosome maintenance complex component 6)
- ASPM (assembly factor for spindle microtubules)
- HMMR (hyaluronan mediated motility receptor)
- TYMS (thymidylate synthetase)
- KIF2C (kinesin family member 2C)
- FEN1 (flap structure-specific endonuclease 1)
- PTGES3 (prostaglandin E synthase 3)
- CENPM (centromere protein M)
- MCM3 (minichromosome maintenance complex component 3)
